# urinary bladder cancer (part 1 of 2)

Organism: Rattus norvegicus
Source: Rat Genome Database disease ontology annotations
Evidence codes: IDA direct assay; IEP expression pattern; ISO sequence orthology; ISS sequence or structural similarity

An urinary system cancer that results in malignant growth located in the urinary bladder.

Genes annotated directly (406):
- Nek9: ISO from ClinVar PMID:16199547
- Abcd4: ISO from ClinVar PMID:17576681
- Mir145: ISO from CTD PMID:30026881
- Nme2: ISO PMID:7614395
- Egfr: ISO from ClinVar; ISO from CTD PMID:11723127 | disease progression, ISO PMID:16685269; ISO PMID:18006009
- Fanca: ISO from ClinVar; ISO PMID:19237606; ISO from CTD PMID:24121791
- Brca2: ISO from ClinVar PMID:11056688; ISO from ClinVar PMID:17924331
- Hspg2: ISO from ClinVar PMID:11279527
- Cdk4: IEP PMID:16896691; ISO from ClinVar | disease progression, ISO PMID:11971182
- Lamb1: ISO from ClinVar PMID:17576681
- Retn: ISO from ClinVar; ISO PMID:18373357
- Kmt2b (lysine methyltransferase 2B): ISO from ClinVar PMID:25741868
- Jup: ISO from ClinVar | disease progression, ISO PMID:11585741; ISO PMID:17363521 | severity, ISO PMID:9783980
- Comt: ISO PMID:15596044
- Tert: ISO PMID:17644139; ISO from CTD PMID:19151717; ISO from ClinVar PMID:23348503
- mt-Atp8: ISO PMID:15254717
- Chd1l: ISO from ClinVar PMID:28492532
- Dusp1: disease progression, ISO PMID:17690186
- P3h1: ISO from ClinVar PMID:25741868
- Mki67: IEP PMID:20367636; ISO from ClinVar
- Cd9: ISO from ClinVar | disease progression, ISO PMID:14534881
- Bcl2l1: disease progression, ISO PMID:18342927
- Ctnna1: ISO from ClinVar | disease progression, ISO PMID:17760743
- Cacna1e: ISO from ClinVar PMID:25741868
- Cd44: ISO PMID:16321281
- Dchs1: ISO from ClinVar PMID:25741868
- Ugt2b7 (UDP glucuronosyltransferase family 2 member B7): ISO from CTD PMID:15615884
- Ccne1: ISO from ClinVar; ISO from CTD PMID:20972438 | disease progression, ISO PMID:18047954 | severity, ISO PMID:16739882
- Akt1: ISO from CTD PMID:36115647 | disease progression, ISO PMID:18190825
- Cdh1: IEP PMID:17167984; ISO from ClinVar; ISO from CTD PMID:17520682 | disease progression, ISO PMID:17760743
- Nme1: ISO PMID:7614395
- Cxcr2: ISO PMID:19252927
- Casp3: disease progression, ISO PMID:17267327
- Hspa1b: treatment, ISO PMID:19914824
- Cbx7: severity, ISO PMID:18984978
- Ercc2: ISO from ClinVar PMID:11335038; ISO from CTD PMID:24121791 | disease progression, ISO PMID:25316812
- Stk4: ISO from ClinVar PMID:28492532
- Serping1: ISO from ClinVar PMID:17576681
- Calhm1 (calcium homeostasis modulator 1): ISO from CTD PMID:26039340
- Mir99a: ISO from CTD PMID:30026881
- Fermt2 (FERM domain containing kindlin 2): ISO from CTD PMID:21624607
- Hdac4: ISO from ClinVar; ISO from CTD PMID:21507255
- Si: ISO from ClinVar PMID:16329100
- Alox12: ISO PMID:14532840
- Cdh13: ISO PMID:18094410
- Ankk1: ISO from ClinVar PMID:25741868
- Mthfr: ISO from CTD PMID:22747749 | susceptibility, ISO PMID:19837268; ISO PMID:20146887; ISO PMID:22126575
- Hras: ISO from OMIM; ISO from CTD PMID:15958052; ISO from ClinVar PMID:16170316; 1 more | disease progression, ISO PMID:19762144
- Igf1: ISO from CTD PMID:19415693
- Chd7: ISO from ClinVar PMID:24033266
- Mir100: ISO from CTD PMID:30026881
- Kif11: ISO from ClinVar PMID:17576681
- Rpgrip1l: ISO from ClinVar PMID:17576681
- Mdm2: severity, ISO PMID:27798881
- Fn1: ISO PMID:20012564
- Isl1: ISO from CTD PMID:26332997
- Mlh1: disease progression, ISO PMID:15296997
- Lama2: ISO from ClinVar; ISO from CTD PMID:26039340
- Notch1: ISO from ClinVar PMID:15472075
- Fgf2: ISO PMID:11908679
- Agpat2: ISO from ClinVar PMID:12765973
- Ptgs2 (prostaglandin-endoperoxide synthase 2): ISO from CTD PMID:10582676; ISO PMID:18222600 | disease progression, ISO PMID:21255800 | susceptibility, ISO PMID:18381966
- Esr2 (estrogen receptor 2): ISO from ClinVar; ISO from CTD PMID:16700038 | severity, ISO PMID:23612777
- Prss3: ISO from CTD PMID:15987713
- Cdc25b (cell division cycle 25B): ISO from ClinVar | disease progression, ISO PMID:19383904
- Dpyd: ISO from ClinVar PMID:10071185
- Trpv1: ISO from ClinVar; ISO from CTD PMID:19502594
- Hoxa9: ISO from CTD PMID:26332997
- Atm: ISO from ClinVar PMID:10864201; ISO from ClinVar PMID:23807571; ISO from CTD PMID:24121791
- Cyp4b1: ISO from ClinVar; ISO from CTD PMID:18713828
- Uba1: ISO from ClinVar PMID:25741868
- Sos1: ISO from ClinVar PMID:16199547
- Ggh: ISO from CTD PMID:19815704
- Rab23: ISO from ClinVar PMID:25741868
- Lrrc56: ISO from ClinVar PMID:16170316; ISO from ClinVar PMID:25741868
- Nqo1: ISO from CTD PMID:8631603 | treatment, IDA PMID:21213404
- Xrcc1: ISO from ClinVar | susceptibility, ISO PMID:18272472; ISO PMID:18765423
- Tyms: IDA PMID:18463958
- Kcnj12: ISO from CTD PMID:34755307
- Mtr: ISO from ClinVar | susceptibility, ISO PMID:19837268
- Cyp1a1: ISO PMID:18979064; ISO PMID:21990318
- Mt2: ISO from CTD PMID:16565513
- Tbx6: ISO from ClinVar PMID:28492532
- Chd2 (chromodomain helicase DNA binding protein 2): ISO from ClinVar PMID:28492532
- Nos3: ISO PMID:10475345
- Timp2: ISO PMID:17466450; ISO from CTD PMID:30548095 | disease progression, ISO PMID:17374529
- Cdkn2a_v1: ISO PMID:15897688
- B4galt1: ISO from ClinVar PMID:28492532
- Ccnd3: disease progression, ISO PMID:16482499
- Gstm1: ISO from ClinVar; ISO from CTD PMID:18505952 | susceptibility, ISO PMID:18544563
- Ankfy1 (ankyrin repeat and FYVE domain containing 1): ISO from ClinVar; ISO from CTD PMID:26039340
- Col6a3: ISO from ClinVar PMID:28492532; ISO PMID:30066698
- Pten: ISO from ClinVar PMID:10866302; ISO PMID:9671402; ISS from MouseDO | disease progression, ISO PMID:18190825
- Cog6: ISO from ClinVar PMID:25741868
- Psca: ISO from CTD PMID:19648920
- Mocs2: ISO from ClinVar PMID:28492532
- Gpd1: ISO from ClinVar PMID:28492532
- Atp5f1d: ISO from CTD PMID:26039340
- Cep104: ISO from ClinVar PMID:25741868
- Elmod3: ISO from ClinVar PMID:25741868
- Ndufs2 (NADH:ubiquinone oxidoreductase core subunit S2): ISO from ClinVar PMID:17576681
- Rb1 (RB transcriptional corepressor 1): ISO from CTD; ISO from OMIM; ISO from ClinVar PMID:10486322 | disease progression, ISO PMID:17026804
- Itpr1: ISO from ClinVar PMID:25741868
- Nf1: ISO from ClinVar PMID:10712197
- Cd40lg: treatment, ISO PMID:16361570
- Kdm6a: ISO from CTD PMID:21822268; ISO from ClinVar PMID:23076834
- Mmp13 (matrix metallopeptidase 13): ISO PMID:11054671
- Sgsh: ISO from ClinVar PMID:25741868
- Ptch1 (patched 1): ISO from ClinVar PMID:25741868
- Stat3 (signal transducer and activator of transcription 3): ISO from CTD PMID:36115647
- Magea9: ISO from CTD PMID:17290406
- Gjb2: ISO from ClinVar PMID:12792423
- Tymp: ISO from CTD PMID:11103787 | disease progression, ISO PMID:16937303
- Agrn: ISO from ClinVar PMID:25741868
- Ago3: ISO from ClinVar PMID:28492532
- Ep300: ISO from ClinVar; ISO from CTD PMID:21822268
- Dnmt1 (DNA methyltransferase 1): ISO from ClinVar; ISO PMID:14634451
- Fgfr3: ISO from OMIM; ISO from ClinVar PMID:10; ISO PMID:10471491; 2 more | disease progression, ISO PMID:18072261; ISO PMID:18166262 | severity, ISO PMID:18231634
- Ampd2: ISO from ClinVar PMID:25741868
- Kdm4a: ISO PMID:23603248
- Nat2: ISO from CTD PMID:10022756 | susceptibility, ISO PMID:16327307
- Smc1b: ISO from ClinVar; ISO from CTD PMID:24121791
- C2cd3 (C2 domain containing 3 centriole elongation regulator): ISO from ClinVar PMID:24997988
- Ube2i: ISO PMID:16407042
- Arid1a: ISO from ClinVar PMID:21163964; ISO from CTD PMID:21822268
- Bcl2: ISO PMID:18094410; ISO from CTD PMID:36115647 | severity, ISO PMID:18342927
- Il2: ISO from CTD PMID:1949363 | treatment, ISO PMID:3262172
- Smad4: ISO PMID:11783019
- Brca1 (BRCA1, DNA repair associated): ISO from ClinVar PMID:11504767; ISO PMID:18094410
- Slc19a1: ISO from ClinVar; ISO from CTD PMID:21760912
- Ephb4: ISO from ClinVar PMID:25741868
- Atp5mc2: ISO PMID:26929985
- Igsf21: ISO from CTD PMID:26039340
- Timp3: ISO PMID:18082200
- Kmt2c (lysine methyltransferase 2C): ISO from ClinVar; ISO from CTD PMID:21822268
- Pms2: ISO from ClinVar | susceptibility, ISO PMID:19692168
- Erbb4: disease progression, ISO PMID:16685269; ISO PMID:18006009
- Xdh: ISO PMID:20087949
- Ccng1: ISO PMID:27982046
- Raf1 (Raf-1 proto-oncogene, serine/threonine kinase): ISO from ClinVar PMID:24033266
- Mir27a: ISO from CTD PMID:35764155
- Cox10: ISO from ClinVar PMID:28492532
- Muc1: ISO PMID:10468735
- C6: ISO from ClinVar PMID:16199547
- Emc10: ISO from ClinVar PMID:25741868
- Tnfrsf10b: ISO PMID:16217763
- Cav1: severity, ISO PMID:12866378
- Rab27b: ISO from CTD PMID:34291859
- Usp7: ISO from ClinVar; ISO from CTD PMID:26039340
- Fhit: ISO PMID:11751381; ISO PMID:15154012; ISO PMID:15591090
- Bfsp1: ISO from ClinVar PMID:28492532
- Arhgef15: ISO from ClinVar PMID:28492532
- Eno2: ISO from ClinVar; ISO PMID:17951193; ISO from CTD PMID:22613180
- Cyp19a1: ISO PMID:17406000
- Casp9: disease progression, ISO PMID:19252927 | susceptibility, ISO PMID:19412632
- Glyctk: ISO from ClinVar PMID:25741868
- Kdr (kinase insert domain receptor): ISO PMID:12215294 | severity, ISO PMID:12940780
- Muc5b: ISO PMID:19191526
- Hps1: ISO from ClinVar PMID:25741868
- Nat1: ISO from CTD PMID:16003747
- Tbx20: ISO from ClinVar PMID:28492532
- Tsen54: ISO from ClinVar PMID:25741868
- Mir186: ISO from CTD PMID:34291859
- Plau: ISO PMID:16825821; ISO PMID:18336603 | treatment, IDA PMID:19010488
- Dars2: ISO from ClinVar PMID:25741868
- Hif1a: ISO from CTD PMID:36115647
- Gstt1: susceptibility, ISO PMID:18544563
- Apex1: susceptibility, ISO PMID:19041121
- Sparc: ISO PMID:17149610 | disease progression, ISO PMID:11696817
- Fgf1: ISO PMID:11908679
- Ogdh: ISO from ClinVar PMID:28492532
- Ctnnb1: ISO from ClinVar PMID:10213482; ISS from MouseDO | disease progression, ISO PMID:17175927
- Cc2d1a: ISO from ClinVar PMID:25741868
- Ptpn13: ISO from ClinVar PMID:25741868
- Gsk3b: ISO from CTD PMID:36115647
- Socs1: ISO PMID:17522834 | disease progression, ISO PMID:16242928
- Sbds: ISO from ClinVar PMID:12496757
- Mapk15: ISO from CTD PMID:26039340
- Krt5: IEP PMID:7507402
- S100a9: IEP PMID:17970044
- Pc (pyruvate carboxylase): ISO from ClinVar PMID:23973720
- Mir494: ameliorates, ISO PMID:36098468
- Por: ISO from ClinVar; ISO from CTD PMID:8631603
- Rab27a: ISO from ClinVar; ISO from CTD PMID:34291859
- Prdm2: ISO from CTD PMID:26039340
- Tnni2: ISO from ClinVar PMID:25741868
- Inpp4b (inositol polyphosphate-4-phosphatase type II B): ISO from CTD PMID:29415082
- Pon1: ISO from CTD PMID:35764155
- Kmt2a: ISO from CTD PMID:21822268
- Ang: ISO PMID:15329320; ISO PMID:15912517
- Kdm4b: ISO from ClinVar; ISO PMID:21930796
- Hmgn5: ISO from CTD PMID:22109888
- Tbc1d24: ISO from ClinVar PMID:24033266
- Mir93: ISO from CTD PMID:35764155
- Terc: ISO PMID:17644139 | disease progression, ISO PMID:16104909
- Cdkn2a: ISO from CTD PMID:12973940; ISO PMID:15897688; ISO PMID:17119258; 1 more
- Chek2: susceptibility, ISO PMID:17918154 | treatment, IEP PMID:21396995
- Sod2: ISO from CTD PMID:14729580; ISO PMID:17974967
- Birc3: ISO from CTD PMID:12926068
- Icam1: ISO PMID:7686390
- Tff1: ISO PMID:18283638
- Erbb2: ISO PMID:16771730; ISO from ClinVar PMID:25994018; ISO from CTD PMID:34291863 | disease progression, ISO PMID:16685269
- Anks3: ISO from ClinVar PMID:25741868
- F2 (coagulation factor II, thrombin): severity, ISO PMID:22236518
- Amacr: severity, ISO PMID:18648853
- Ifnb1: ISO from CTD PMID:2297754
- Axin1: susceptibility, ISO PMID:31143301
- Kiss1 (KiSS-1 metastasis-suppressor): ISO PMID:12547718
- Slc12a7: ISO from CTD PMID:26039340
- Fasn: ISO from ClinVar PMID:28492532
- Gstp1: IEP PMID:21213404; ISO from CTD PMID:12500666; ISO PMID:18544563; 1 more
- Slc11a1: disease progression, ISO PMID:16516037
- Mtor: ISO from ClinVar; ISO from CTD PMID:36115647 | treatment, ISO PMID:19261747
- Vhl: IEP PMID:19399409
- Tacc3: ISO from ClinVar; ISO from CTD PMID:24121792
- Polb: ISO from ClinVar; ISO from CTD PMID:8631603
- Pigt: ISO from ClinVar PMID:25741868
- Birc5: ISO PMID:18089718 | disease progression, ISO PMID:17905101
- Serpine1: ISO PMID:19010488
- E2f1: disease progression, ISO PMID:20421545
- Sox4: ISO PMID:16585165
- Asap1: ISO from ClinVar; ISO from CTD PMID:26039340
- Mir193b: ISO from CTD PMID:35764155
- App: ISO from ClinVar PMID:28492532
- Ncstn (nicastrin): ISO from ClinVar; ISS from MouseDO
- Cdk1: ISO PMID:17145867
- Cyb5r3: ISO from ClinVar PMID:25741868
- Sec23a: ISO from ClinVar PMID:25741868
- Prkca: disease progression, ISO PMID:15922420 | severity, ISO PMID:16008942
- Etfb (electron transfer flavoprotein subunit beta): ISO from ClinVar PMID:25741868
- Pde1a: ISO from ClinVar PMID:25741868
- Kdm5b: ISO from ClinVar; ISO PMID:20226085
- Zfp609: ISO from CTD PMID:35567596
- Spink1: disease progression, ISO PMID:16327984
- Gli1: ISO from ClinVar; ISO from CTD PMID:20179202
- Invs: ISO from ClinVar PMID:25741868
- S100a8: IEP PMID:17970044
- Bap1: ISO from ClinVar PMID:16199547; ISO from CTD PMID:25231345
- Sox2: ISO from CTD PMID:29396848
- Atr: ISO from ClinVar PMID:15987455
- Dapk1: ISO from ClinVar; ISO PMID:12124340
- Hspa1a: treatment, ISO PMID:19914824
- Pip5k1a: ISO from ClinVar; ISO from CTD PMID:34755307
- Igfbp5: ISO from CTD PMID:26039340
- Ctsb: ISO PMID:15183956
- Fas: ISO from CTD PMID:9070496 | susceptibility, ISO PMID:16538171
- Col1a2: ISO from ClinVar PMID:11007540
- Cat: ISO from ClinVar; ISO from CTD PMID:35764155
- Mecr: ISO from ClinVar PMID:25741868
- Ache: ISO from CTD PMID:29644616
- Eef1e1: disease progression, ISO PMID:24917520
- Kars1 (lysyl-tRNA synthetase 1): ISO from ClinVar PMID:28492532
- Nrsn1: ISO from CTD PMID:26039340
- Mpo: ISO from CTD PMID:14729580
- Kras: ISO from OMIM; ISO from ClinVar PMID:12110640; ISO from ClinVar PMID:12720172; 3 more
- Lrba: ISO from ClinVar PMID:17576681
- Vldlr: ISO from ClinVar PMID:25741868
- Klf5: ISO from ClinVar; ISO from CTD PMID:27514407
- Top2a: disease progression, ISO PMID:19913893
- Hmgb3: ISO from CTD PMID:30639441
- Mmp1: ISO PMID:17986285 | severity, ISO PMID:11705862
- Pmf1: disease progression, ISO PMID:19088041
- Col4a2: ISO from ClinVar PMID:22209247
- Sfn: disease progression, ISO PMID:17645415
- Fgfr2: ISO PMID:10602477; ISO PMID:16969861
- Kmt2d: ISO from ClinVar; ISO from CTD PMID:24121791
- mt-Nd2: ISO PMID:15254717
- Wif1: disease progression, ISO PMID:14517837; ISO PMID:18325051
- Ralgps1: ISO from ClinVar; ISO from CTD PMID:26039340
- Faslg: susceptibility, ISO PMID:16538171
- Nedd4: ISO from ClinVar; ISO PMID:17726579
- Myh3: ISO from ClinVar PMID:28492532
- Ezh2: ISO from ClinVar; ISO PMID:21539681
- Ubr4: ISO from ClinVar PMID:25741868
- Alk: ISO from ClinVar PMID:25741868
- Mre11: ISO from ClinVar | susceptibility, ISO PMID:18638378
- Mir221: ISO from CTD PMID:35764155
- Tns2: ISO from ClinVar PMID:28492532
- Cdkn2b: ISO PMID:15590562 | disease progression, ISO PMID:16624482
- Tp63: disease progression, ISO PMID:19690775
- Esr1: ISO from CTD PMID:16712894
- Igfbp3: ISO PMID:12544349; ISO from CTD PMID:21347663
- Msh2: ISO PMID:18389386; ISO PMID:22883484; ISO from ClinVar PMID:25741868; 1 more | disease progression, ISO PMID:18254781
- Vegfa: ISO PMID:22895562
- Wnt7b: ISO PMID:9461004
- Ifng: ISO PMID:22906662 | treatment, ISO PMID:11219496
- Srsf9: ISO from ClinVar; ISO PMID:22178073
- Msh6: disease progression, ISO PMID:18254781
- Plk1: ISO from ClinVar; ISO PMID:15761500 | severity, ISO PMID:16837776
- Pex6: ISO from ClinVar PMID:28492532
- Tfrc: ISO from ClinVar; ISO from CTD PMID:16904380
- Runx3: ISO PMID:16230397
- Erbb3: ISO from ClinVar PMID:23680147 | disease progression, ISO PMID:16685269
- Crebbp: ISO from ClinVar PMID:16199547; ISO from CTD PMID:21822268
- Eomes: ISO from CTD PMID:26039340
- Cdkn1a: ISO from CTD PMID:18640142; ISO from ClinVar PMID:35101336
- Slc37a4: ISO from ClinVar PMID:22899091
- Gpx1: ISO from CTD PMID:15247771
- Mt3: ISO from CTD PMID:16854967
- Anpep: ISO from CTD PMID:26039340
- Wnk1: ISO from ClinVar PMID:25741868
- Map2k7 (mitogen activated protein kinase kinase 7): ISO PMID:32601196
- Mir132 (microRNA 132): ISO from CTD PMID:34755307
- Tgfbr1: ISO from ClinVar PMID:25741868; ISO PMID:9363992
- Krt16: ISO from CTD PMID:20186695
- Slc16a1: ISO from ClinVar PMID:25741868
- Aqp3: ISO from ClinVar; ISO from CTD PMID:22306368
- Hk1: treatment, IDA PMID:23893687
- Jak2: ISO from CTD PMID:36115647
- Src: ISO from CTD PMID:11723127
- Sod1: ISO from ClinVar; ISO from CTD PMID:35764155
- Cyp2c11: ISO PMID:16985032
- Tlr2: ISO PMID:23142523
- Phb1: IEP PMID:8062216
- Nectin1: ISO from ClinVar PMID:10932188
- Nectin2 (nectin cell adhesion molecule 2): ISO from CTD PMID:29321541
- S100b: IEP PMID:17970044
- Ccnd1: ISO from ClinVar; ISO PMID:12372886; ISO from CTD PMID:36115647
- Mir152: severity, ISO PMID:30015946
- Ephx1: disease progression, ISO PMID:19252927
- Ace: ISO from ClinVar PMID:25741868
- Bcl11a: ISO from ClinVar PMID:25741868
- Pole: ISO from ClinVar PMID:16199547
- Rrm2: IEP PMID:21139803; ISO from ClinVar
- Loxl1: ISO from CTD PMID:17456585
- Smad2: ISO from ClinVar; ISO PMID:15548366
- Abcb6: ISO from ClinVar PMID:28492532
- Or8s5: ISO from CTD PMID:26039340
- Pparg: IEP PMID:18712722; ISO from ClinVar
- Loxl4: ISO from CTD PMID:17456585
- Cdc25a: ISO PMID:17145867
- mt-Cytb: ISO PMID:18245469
- Pabpc1 (poly(A) binding protein, cytoplasmic 1): ISO from ClinVar; ISO from CTD PMID:25783786
- Mir532: ISO from CTD PMID:30639441
- Clptm1l: ISO from CTD PMID:19151717
- Amfr: ISO from ClinVar; ISO from CTD PMID:9241080
- Bax: ISO PMID:18452128
- Tor1aip1: ISO from ClinVar PMID:25741868
- Cyp17a1 (cytochrome P450, family 17, subfamily a, polypeptide 1): ISO from CTD PMID:35764155
- Rhoa: ISO from CTD PMID:19896475 | disease progression, ISO PMID:12855641
- Il1rn: susceptibility, ISO PMID:16698387; ISO PMID:19489682
- Ncan: ISO from CTD PMID:26039340
- Cd82: ISO from ClinVar; ISO PMID:17290345 | disease progression, ISO PMID:14706010
- Dysf: ISO from ClinVar PMID:17576681
- Lig1: ISO from ClinVar; ISO from CTD PMID:8631603
- Stag2: ISO from CTD PMID:24121789; ISO from ClinVar PMID:28492532
- Bmper: ISO from ClinVar PMID:28492532
- Otoa: ISO from ClinVar PMID:24033266
- Vwa1: ISO from ClinVar PMID:25741868
- Chd6: ISO from ClinVar; ISO from CTD PMID:21822268
- Tsc1: ISO from ClinVar PMID:10227394
- Cdkn1b: disease progression, ISO PMID:18334837 | susceptibility, ISO PMID:18027869
- Sult1a1: ISO PMID:14643027
- Kit: ISO PMID:15502806
- Ercc4 (ERCC excision repair 4, endonuclease catalytic subunit): ISO from CTD PMID:20062074
- Tp73: ISO from ClinVar | disease progression, ISO PMID:10383132
- Espl1: ISO from ClinVar; ISO from CTD PMID:24121792
- Mmp9 (matrix metallopeptidase 9): ISO PMID:17466450; ISO from CTD PMID:30548095
- Aurka: ISO from ClinVar | disease progression, ISO PMID:18485461
- Mir34b: ISO from CTD PMID:30026881
- Spp1: ISO PMID:21483670
- Lbr: ISO from ClinVar PMID:25741868
- Trpm4: ISO from ClinVar PMID:28492532
- Map3k6: ISO from ClinVar PMID:25741868
- Rassf1: ISO PMID:12222680; ISO from CTD PMID:15987713; ISO PMID:18702824
- Atp7b: ISO from ClinVar PMID:10447265
- Vegfd: disease progression, ISO PMID:17970053
- Ca9 (carbonic anhydrase 9): disease progression, ISO PMID:14520462
- Cyp1b1 (cytochrome P450, family 1, subfamily b, polypeptide 1): ISO PMID:21990318
- Lztr1: ISO from ClinVar PMID:16199547
- As3mt: ISO from CTD PMID:22747749
- Smc1a: ISO from CTD PMID:24121791
- Sdhb: ISO from ClinVar PMID:17576681
- Vegfc: disease progression, ISO PMID:17094484
- Myc: ISO PMID:22028816; ISO from CTD PMID:2228319 | disease progression, ISO PMID:20939013 | susceptibility, ISO PMID:23284801
- Cfh: ISO from ClinVar PMID:25741868
- Lipc: ISO from ClinVar PMID:28492532
- Vwa3a: ISO from CTD PMID:26039340
- Yjefn3: ISO from CTD PMID:26039340
- Tnf: ISO from CTD PMID:1674182
- Thbs1: severity, ISO PMID:20299037
- Psmb2 (proteasome 20S subunit beta 2): ISO from CTD PMID:26039340
- Asxl2: ISO from CTD PMID:24121791
- Hmbs: ISO from ClinVar; ISO PMID:16600798
- Fbxw8: ISO from CTD PMID:26039340
- Pold1: ISO from ClinVar PMID:23263490
- Siae: ISO from ClinVar PMID:28492532
- Ncor1: ISO from ClinVar; ISO from CTD PMID:21822268
- Gsto2: ISO from CTD PMID:22306368
- Gstz1: ISO from ClinVar; ISO from CTD PMID:22306368
- Csf3: ISO from CTD PMID:17515069
- Bptf: ISO from ClinVar; ISO from CTD PMID:24121791
- Tlr4: treatment, ISO PMID:19788935
- Prune1: ISO from ClinVar PMID:28492532
- Ralbp1: ISO from ClinVar; ISO PMID:17606711
- Ppp3cc: ISO from CTD PMID:29275364
- Areg: ISO from ClinVar; ISO PMID:11133810 | disease progression, ISO PMID:11507076
- Rela: ISO PMID:18089718 | disease progression, ISO PMID:18188593
- H19: ISO PMID:11726548; ISO PMID:18262338; ISO PMID:18950807; 1 more
- Tctn1: ISO from ClinVar PMID:16199547
- Map2k4: ISO PMID:15665277
- Mt1a: ISO from CTD PMID:16565513
- Mgmt: susceptibility, ISO PMID:15885889
- Mmp2: ISO PMID:17466450; ISO from CTD PMID:30548095
- Il1b: disease progression, ISO PMID:21308147
- Tp53 (tumor protein p53): ISO from ClinVar PMID:10411893; ISO from ClinVar PMID:10519380; ISO from CTD PMID:11376694; 1 more | disease progression, ISO PMID:18208803

Genes annotated directly: ISO from ClinVar (4294):
6430548M08Rikl, Aaas, Aadat, Aamp, Aar2, Aass, Aatf, Abat, Abca13, Abca2, Abca3, Abca4, Abca6, Abca7, Abca8, Abca9, Abcb7, Abcb8, Abcb9, Abcc1, Abcc10, Abcc12, Abcc3, Abcc5, Abcd2,
Abce1, Abcf1, Abcf3, Abcg1, Abcg2, Abhd12, Abhd16a, Abhd18, Abhd3, Abhd4, Abi1, Abi3bp, Abo, Abr, Abracl, Abtb1, Abtb2, Acaa2, Acaca, Acacb, Acad10, Acad9, Acadvl, Acan, Acap1,
Acap3, Acbd4, Accs, Acin1, Ackr5, Acly, Aco1, Acot13, Acot7, Acot8, Acox2, Acox3, Acp1, Acp6, Acr, Acrbp, Acsf2, Acsf3, Acsl3, Acss2, Acss3, Actb, Actg1, Actn1, Actr10,
Actr1a, Actr1b, Actr8, Actrt3, Acvr1c, Acvrl1, Adam12, Adam19, Adam23, Adam9, Adamts1, Adamts10, Adamts15, Adamts7, Adamts9, Adamtsl1, Adamtsl3, Adap2, Adar, Adat1, Adck1, Adck2, Adcy10, Adcy2, Adcy3,
Adcy6, Add1, Add3, Adgra2, Adgra3, Adgrb3, Adgrf3, Adgrg1, Adgrg2, Adgrl2, Adgrl4, Adgrv1, Adipor1, Adissp, Adk, Adora1, Adra1d, Adrm1, Adsl, Adss2, Adtrp, Afap1, Afap1l1, Afap1l2, Afdn,
Afg1l, Afg2a, Afg2b, Afmid, Agap1, Agap3, Agbl2, Agbl5, Ager, Agfg1, Agfg2, Agl, Ago2, Agtpbp1, Agtrap, Ahctf1, Ahdc1, Ahi1, Ahnak2, Aifm3, Aimp1, Ajuba, Ak4, Ak9, Akap1,
Akap10, Akap11, Akap13, Akap7, Akap8, Akap9, Akr1b1, Akr1b10, Akr1e2, Akt1s1, Akt2, Alas1, Alcam, Aldh1l2, Aldh8a1, Aldh9a1, Alms1, Alox5, Alpk1, Alpp, Als2cl, Ambra1, Amd1, Amot, Amotl1,
Amph, Amy1, Anapc1, Anapc11, Anapc2, Anapc5, Anapc7, Ank1, Ank3, Ankar, Ankfn1, Ankle1, Ankle2, Ankmy1, Ankrd11, Ankrd17, Ankrd22, Ankrd40, Ankrd52, Ankrd54, Anks1a, Anln, Ano1, Ano10, Ano2,
Ano8, Anxa1, Anxa3, Anxa4, Anxa5, Anxa7, Anxa9, Aopep, Ap1b1, Ap1m1, Ap1m2, Ap2a1, Ap2b1, Ap3b1, Apba1, Apba3, Apbb1, Apbb2, Apip, Aplf, Apln, Apold1, Appl1, Aqp7, Aqr,
Arap1, Arb2a, Arel1, Arf3, Arf5, Arfgap2, Arfgef2, Arfip2, Arfrp1, Arglu1, Arhgap1, Arhgap10, Arhgap12, Arhgap15, Arhgap21, Arhgap26, Arhgap27, Arhgap31, Arhgap32, Arhgap33, Arhgap39, Arhgap4, Arhgap5, Arhgap9, Arhgef1,
Arhgef10, Arhgef11, Arhgef16, Arhgef18, Arhgef19, Arhgef2, Arhgef26, Arhgef28, Arhgef37, Arhgef4, Arhgef5, Arhgef7, Arid1b, Arid2, Arid3a, Arid3b, Arid4b, Arl1, Arl6ip5, Armc10, Armc8, Armh3, Arpc2, Arrb1, Arrb2,
Arrdc3, Arv1, Arvcf, Asap2, Asb1, Asb13, Asb7, Asb8, Ascc1, Ascc3, Ash1l, Asph, Aspm, Aspscr1, Astn1, Atad1, Atad2, Atad3a, Atf6, Atf6b, Atf7ip2, Atg10, Atg13, Atg16l1, Atg16l2,
Atg2a, Atg3, Atg4b, Atg5, Atg7, Atg9a, Atl1, Atp10b, Atp10d, Atp11b, Atp13a1, Atp13a2, Atp13a4, Atp1a4, Atp23, Atp2a2, Atp2b1, Atp2c1, Atp2c2, Atp4a, Atp5f1a, Atp5if1, Atp5mk, Atp5pf, Atp5po,
Atp6v0a1, Atp6v0a2, Atp6v0a4, Atp6v0b, Atp6v0d1, Atp6v1c2, Atp6v1f, Atp8b2, Atp9a, Atp9b, Atpaf2, Atrn, Atrx, Atxn10, Atxn2, Atxn3, Atxn7l2, Atxn7l3, Auh, Aup1, Aurkc, Auts2, Avil, Axl, Azgp1,
B3gat2, B3glct, B3gnt4, B4galnt3, Babam1, Babam2, Bag3, Bag6, Bahcc1, Baiap2l2, Bank1, Banp, Barx2, Baz1a, Baz1b, Baz2a, Bbc3, Bbs2, Bbs4, Bbs9, Bcam, Bcap31, Bcas2, Bckdk, Bcl2l12,
Bcl2l14, Bcl3, Bcl7a, Bcl7b, Bclaf1, Bcorl1, Bcr, Bdh1, Bdh2, Bdkrb2, Bdp1, Bend2, Bend6, Bend7, Best1, Bet1, Bet1l, Bgn, Bicd2, Bicral, Bin1, Bin2, Birc2, Birc6, Blcap,
Bles03, Blm, Bloc1s2, Bltp2, Bltp3a, Bltp3b, Blvra, Blzf1, Bmal1, Bmp1, Bmp2k, Bmp6, Bmp7, Bmp8a, Bms1, Bnip1, Boc, Bod1, Bod1l1, Bora, Borcs5, Bphl, Bpifa1, Bpnt1, Braf,
Brd1, Brd10, Brd2, Brd7, Brd8, Bri3bp, Brsk1, Brwd1, Bsg, Btaf1, Btbd1, Btbd16, Btrc, Bub1, Bub1b, Bud13, Bud23, Bysl, Bzw2, C10h17orf67, C11h21orf91, C13h1orf105, C13h1orf116, C13h2orf76, C19h16orf46,
C19h19orf53, C19h1orf198, C1h10orf88, C1h11orf16, C1h11orf58, C1h15orf40, C1qbp, C1s, C2, C20h22orf15, C20h6orf136, C20h6orf89, C2cd2, C2cd5, C2h1orf162, C2h1orf54, C2h4orf33, C3, C3ar1, C3h20orf96, C4h2orf42, C5h9orf43, C7h12orf42, C8g, C9h2orf66,
C9orf72, Ca11, Caap1, Cab39, Cabin1, Cachd1, Cacna1d, Cacna1h, Cacnb2, Cacnb3, Cacng2, Cacul1, Cad, Cadm4, Cadps, Calcoco1, Calcoco2, Cald1, Camk1d, Camk1g, Camk2a, Camk2g, Camkk2, Camlg, Camsap1,
Camsap2, Camsap3, Camta1, Camta2, Cant1, Canx, Cap1, Cap2, Capn1, Capn10, Capn3, Capn5, Caprin2, Capza1, Capzb, Card6, Carf, Carmil1, Caskin2, Casp1, Casp4, Casp7, Casp8, Casq1, Catsperg,
Catspert, Cav2, Cbfa2t2, Cblif, Cbs, Cbx1, Cbx6, Cc2d1b, Ccar1, Ccdc106, Ccdc127, Ccdc146, Ccdc158, Ccdc159, Ccdc170, Ccdc18, Ccdc181, Ccdc186, Ccdc25, Ccdc30, Ccdc38, Ccdc40, Ccdc47, Ccdc50, Ccdc57,
Ccdc59, Ccdc6, Ccdc62, Ccdc73, Ccdc88a, Ccdc91, Cchcr1, Ccm2, Ccn3, Ccnb1, Ccnb2, Ccne2, Ccnf, Ccnjl, Ccnl2, Ccnt2, Ccp110, Ccr2, Ccr8, Ccser1, Ccser2, Cct3, Cct4, Cct5, Cct7,
Ccz1, Cd109, Cd164, Cd247, Cd276, Cd2bp2, Cd300c, Cd38, Cd3d, Cd40, Cd46, Cd5, Cd55, Cd63, Cd68, Cd69, Cd96, Cdadc1, Cdan1, Cdc123, Cdc14a, Cdc20, Cdc27, Cdc34, Cdc42bpa,
Cdc42bpg, Cdc45, Cdc5l, Cdc6, Cdca7, Cdca8, Cdh10, Cdh11, Cdh23, Cdin1, Cdk10, Cdk12, Cdk13, Cdk17, Cdk18, Cdk20, Cdk5rap1, Cdk5rap2, Cdk7, Cdkal1, Cdkn2c, Cdkn3, Cds2, Ceacam6, Cebpz,
Cecr2, Cel, Celf1, Celsr1, Celsr3, Cemip2, Cenatac, Cenpc, Cenpe, Cenpi, Cenpo, Cenpp, Cenpt, Cep112, Cep128, Cep164, Cep192, Cep250, Cep55, Cep57, Cep63, Cep70, Cep72, Cep78, Cep85,
Cep85l, Cep89, Cercam, Cers5, Cert1, Ces2h, Ces4a, Cfap100, Cfap206, Cfap251, Cfap300, Cfap45, Cfap92, Cfap97, Cfb, Cfd, Cfdp1, Cfhr1, Cflar, Cgas, Cgnl1, Chaf1a, Chaf1b, Chchd1, Chchd7,
Chd1, Chd3, Chd4, Chd8, Chd9, Chfr, Chi3l1, Chid1, Chka, Chl1, Chmp1a, Chmp5, Chodl, Chpf2, Chpt1, Chrac1, Chrd, Chrdl1, Chrna5, Chrna7, Chst10, Chsy3, Chtf18, Chtop, Chuk,
Ciao2b, Cic, Cidec, Cilk1, Cilp2, Cimap3, Cimip1, Cip2a, Cisd1, Cit, Cited1, Ciz1, Ckap2l, Clasrp, Clcn2, Clcn4, Clcn6, Cldn16, Clec16a, Clec4b2, Clec4f, Clgn, Clhc1, Clic1, Clic2

Identifier: DOID:11054
Synonyms: bladder cancer; bladder cancers; cancer of bladder; cancer of the bladder; malignant tumor of urinary bladder; tumor of the bladder
Parent terms: is a urinary system cancer; is a Urinary Bladder Neoplasm
Child terms with annotated genes: bladder carcinoma (11)
